Organism: Bos taurus
Source: Gene Ontology annotations
Aspect: biological process
Evidence codes: IEA electronic annotation

Genes annotated directly (1):
- ARHGAP44 (Rho GTPase activating protein 44): involved in, IEA

GO term: regulation of neurotransmitter receptor transport, endosome to postsynaptic membrane
Any process that modulates the frequency, rate or extent of the directed movement of neurotransmitter receptor from the postsynaptic endosome to the postsynaptic membrane in transport vesicles.
Identifier: GO:0099152
Parent terms: is a regulation of biological quality; is a regulation of protein localization to synapse; is a regulation of receptor localization to synapse; is a regulation of endosome to plasma membrane protein transport
Regulates: regulates neurotransmitter receptor transport, endosome to postsynaptic membrane
